ZNF143 (zinc finger protein 143)
Homo sapiens, ChEA3 tissue library, retina

Content: genes co-expressed with the factor in samples of this tissue

Co-expressed genes (300):
NAA35 PCF11 BTAF1 USPL1 RLF KANSL2 TADA1 RP11-213G2.3 CWC22 NUP54 TTC32 CAND1 DYRK2 METTL14 INTS8 HNRNPLL THUMPD2 NT5C3A EPC2 MIER3 TTC21B AC125232.1 HSF2 TSLIG2 ZBED8L
C9orf72 ZCCHC10 RBM27 PPP4R2 ZNF214 IQCB1 ZUP1 MAP3K4 BCLAF1 SF3B1 THAP9 ZNF197 XRCC5 PHF3 TOP2B OSGEPL1 MATR3 NKAPD1 TMEM161B GKAP1 RAB28 ZNF12 RSBN1 LARP1B U2SURP
ZBTB18 ZFR NFYB PRPF18 PPIL4 REV1 SMARCA5 FAM184A MRPS31 IPMK ZBTB44 DHX15 RBBP4 CNTRL ARMC8 ZNF654 SAMTOR ZMYM2 ANKRD49 AKT3 CHD1 CEP290 LEMD3 USP47 COP1
ARID4B PDIK1L YAE1 NFXL1 SNAPC3 YTHDC1 ODR4 PMS1 AASDH CDKN2AIP CCNT2 ZFP62 USP1 SP3 ZNF518B SP4 CEP85L UIMC1 STAG1 RB1CC1 PTAR1 TBL1XR1 ZFP37 PLCL2 FUBP1
ZBED8 KBTBD2 RBAK SPAST ZNF644 PMS2P3 HFM1 ZNF138 WDR35 CREB1 ING3 DHX9 LYSMD1 LCORL PPIEL KMT5B NRF1 FBXO30 TOPORS N4BP2 PCM1 ZMYM5 RSRC2 RP4-777O23.3 AUH
SECISBP2 ALG10 RBM12B TNPO1 MFSD8 PRKRA ELF2 NDUFAF7 CCT6A2P KRR1 PRIMPOL ACVR2A ZNF721 KDM5A CEBPZ ZNF638 ZNF879 ZNF484 PTBP2 SREK1IP1 PIBF1 EMSY KLHL20 CETN3 TGS1
RBM8A ZNF488 FAM185A ZNF510 MSL2 CRBN RASA1 NAA16 MRPL50 LONRF1 MRPS31P4 HNRNPR ZNF189 RFX3 MBD4 GPBP1 CEP57 LCA5 C1QTNF3-AMACR CNOT7 PAN3 STXBP5L PHF20L1 PPIG ZNF678
MED13L CNOT6L ZBTB26 ANKRD26 PSPC1 AFTPH GLCCI1 LZIC ZNF25 MTF2 CLHC1 FBXO45 SEPSECS IFT74 PRP4K CRY1 ZNG1B TRAPPC13 SIRT1 MACO1 WDR33 CEP70 ZBTB11 DCAF16 JMY
ZSCAN12 LRRC40 SRPK2 MED7 ZNF518A ARL5B RNGTT DDX59 WDCP MIOS FBXO42 CH17-64J14.4 WDR48 PAPOLG AGO4 ZBTB10 TRMT11 DPY19L2 RASGEF1B NIPBL MAP4K3 PKN2 ZNF3 UBR5 MAPK8
RPS6KC1 FGFR1OP2 EFCAB7 CXXC4 TXNDC16 CEP295 RSBN1L CENPC EIF4A2 FBXO38 KLHL23 KPNA1 KDM3A ZDHHC17 STX18 SENP6 RANBP6 KDM5B HCFC2 CBX3 EML4 HNRNPC FBXW7 GPHRB PHF14
ZNF141 VPS45 DENND4C POLR2B TRIM24 MTERF2 OR9K1P ZNF292 BRAP CTAGE3P MINDY3 ZSCAN26 MEIS1 RPL12P30 CLK1 SMU1 MRLN NUP58 TMEM244 DIP2B BDP1 CD207 NFIL3 RAD21 MED23
PHIP ZNF655 TTF1 ZNF148 SLC36A4 RP11-111H13.1 KRIT1 ZNF502 NR1D2 PPWD1 NSUN6 PURG PIK3R4 TRIT1 MOB4 TPR NSD3 ATP2B1 TRDMT1 GNPDA2 ARB2A CAPN7 IMMP1L ANKRD13C ZC3H12C
